TUFM
Homo sapiens, Enrichr library BioPlex 2017

Set type: proteins that physically interact with the named protein or belong to its complex
Resource: http://bioplex.hms.harvard.edu/

Genes (11):
- DEFA5 (defensin alpha 5)
- DKKL1 (dickkopf like acrosomal protein 1)
- GAB1 (GRB2 associated binding protein 1)
- GFM2 (GTP dependent ribosome recycling factor mitochondrial GFM2)
- MCCC1 (methylcrotonyl-CoA carboxylase subunit 1)
- MTIF2 (mitochondrial translational initiation factor 2)
- MUC20 (mucin 20, cell surface associated)
- PTPRK (protein tyrosine phosphatase receptor type K)
- PUS1 (pseudouridine synthase 1)
- ST8SIA4 (ST8 alpha-N-acetyl-neuraminide alpha-2,8-sialyltransferase 4)
- ZMYM6 (zinc finger MYM-type containing 6)
